Transcription factor: SP7 (Sp7 transcription factor)
Species: Homo sapiens
Database: ChEA3 tissue library, fibroblast
Content: genes co-expressed with the factor in samples of this tissue

Co-expressed genes (300):
GC, SCT, MMP8, DCAF12L2, ALB, AC254952.1, MDFI, AHSG, HAS1, KANK4, UGT1A5, RP11-419C19.1, CTB-14A14.1, VGLL2, VN1R40P, FXYD6-FXYD2, RP11-107G24.3, TM4SF5, HOXB8, PTPRN, EN1, ARSI, OR7E157P, UGT2B10, RP4-539M6.18,
ATOH8, PGF, HOXC5, IER5L, TNNC1, ERF, SERPINA7, RP11-261B23.1, RP11-322N21.2, AC116050.1, PRRX2, THBD, CACNA1G, ANKRD63, PPP1R14B, ZNF503, SORCS2, CH25H, RP11-483E23.4, ORM2, BPIFB2, DAO, MGAT4D, ACKR5, RP11-959F10.6,
HCG22, TPBGL, SPATA31E3P, EDN3, PLEKHO1, NXF4, C18orf63, RP11-379K17.2, CH507-254M2.4, CETN1, CH17-13I23.2, ID3, CPNE6, MROH5, CH17-128G5.1, OC90, TIFAB, OR4B1, RP11-216M21.9, MYL1, FAM90A17, KRTAP11-1, CNGA2, PRAMEF25, FGFR3P5,
NOBOX, KRTAP10-3, TEX47, SPATA31A1, FAM90A15, MS4A1, USP17L22, RP11-618M23.1, ELOBP3, TRIM51BP, OR10Z1, RP11-310K10.1, RP11-424I3.1, TRIM51HP, FAM8A2P, NLRP6, PAX1, CICP2, NTF6A, OR5K3, RP11-375N15.1, RP11-497J7.4, IFNL4P1, IL9RP2, FOXD1,
VGF, IFNL4, KRT128P, TAFA5, IGLV3-32, CTD-3051L14.14, SRIP1, RP11-228O6.2, RP5-937E21.1, MROH4P, MRGPRG, SLC25A1P4, KRTAP9-4, CHSY3, OR5J2, ZBED1P1, RP11-49K24.9, SOCS2P2, TGFB1, OR51T1, SIGLECL1, OR13Z3P, ZNF877P, CCER1, TRBV7-5,
OR9K2, TAAR1, OR4A16, HOXD3, THAP12P4, DCDC2C, RP11-122C5.2, ADAM30, CEACAM16, VCX3A, DDIT4, TRPC5OS, PTH1R, PTF1A, NATP, LIMD2, RP11-570J4.1, CST13P, VN1R32P, GARIN5B, FAM149B1P1, TCP10L2, TEKT1, RP11-361A21.3, RP13-213K19.1,
OR10D5P, LRRC53, OR10J9P, OR2L2, TBC1D3P1, TIMD4, SRMP1, SLC17A6, RP11-111A24.2, TEAD2, RCBTB2P1, GUSBP8, RP1-172B20.6, HMGB3P18, KRTAP21-1, VWA1, SAMD1, FEM1AP3, OR4N3P, CARMIL2, CYP4F23P, CRYGB, EMILIN2, CR392000.1, AC004899.3,
OLFM2, SERPINH1, PRPS1P1, AC005758.1, NTF6G, DOK7, MEX3D, RP11-115P21.1, RP11-536C10.10, EFNB3, POM121L2, AC068042.1, EPHB4, TBC1D28, DBX2, RP11-96A1.4, OR1E2, PTGES, RP11-206P5.1, DACT1, CIMIP2C, ZNF787, C3P1, KCNA6, GULOP,
FAM171A2, CH17-38B12.4, CBLL2, SPATA31E2P, AC255361.1, PSD, USP17L6P, UTS2R, SH3PXD2B, SLC6A19, CTD-2525I3.8, DSG4, OR3A3, ADAM7, BHLHA9, XXBAC-BPGBPG24O18.1, TRIM42, LRP3, TREML4, CCDC185, RP11-925D8.3, FOXN3P1, RNF133, TUBB3, RBM22P1,
RAD54L2, RP11-321E2.2, MTCO3P39, EFS, CT476828.21, CT476828.5, MARVELD2, SPHK1, TRIM67, HCN2, INHBE, SPATA20P1, SAMD11, ISLR, CCDC8, RP11-481N16.1, CD1E, REXO1L3P, KRT8P25, MYH3, OR2A14, F9, LYZL1, FOXI1, FAR2P4,
LIMK1, KLF16, LRRC34P2, TSPAN18, KCNJ1, OR5B2, PGBD4P8, LGI2, AC009541.1, RP11-440D17.2, LRP4, RBMXL3, ST8SIA2, RP11-261B23.2, WASF1P1, IGKV1D-33, DNAI2, AF121897.4, AC090505.5, H2AX, NBPF21P, RFLNA, PHKG1P2, TSKU, PANX2,
RCN3, LRFN4, AC118758.1, CD3E, BCL11B, NWD2, RPS2P5, USP17L11, DCHS1, MEX3A, DUSP15, DUX4L19, RUNX3, DDX11L5, IL36B, FLYWCH1P1, CDCP2, SMO, VSTM2L, SPATS1, CHRM1, PHF2P2, DSPP, COL23A1, FSCN1
